# IkappaB kinase complex binding

Organism: Homo sapiens
Source: Gene Ontology annotations
Aspect: molecular function
Evidence codes: IDA direct assay

Binding to a IkappaB kinase complex.

Genes annotated directly (2):
- MAP3K13 (mitogen-activated protein kinase kinase kinase 13): enables, IDA PMID:12492477
- DNAJA3 (DnaJ heat shock protein family (Hsp40) member A3): enables, IDA PMID:15601829

Identifier: GO:0106137
Parent terms: is a protein-containing complex binding
